# alanyl aminopeptidase activity

Organism: Drosophila melanogaster
Source: Gene Ontology annotations
Aspect: molecular function
Evidence codes: IEA electronic annotation

Catalysis of the release of an N-terminal amino acid, preferentially alanine, from a wide range of peptides, amides and arylamides.

Genes annotated directly: enables, IEA (7):
- SP1029 (SP1029)
- CG31343 (uncharacterized protein)
- CG31233 (uncharacterized protein)
- Psa (Puromycin sensitive aminopeptidase)
- CG11951 (uncharacterized protein)
- CG31198 (uncharacterized protein)
- CG31445 (uncharacterized protein)

Identifier: GO:0016285
Synonyms: cytosol alanyl aminopeptidase activity
Parent terms: is a aminopeptidase activity
